# Vitamin D in inflammatory diseases

Organism: Homo sapiens
Source: miEAA, miRPathDB WikiPathways mature

microRNAs (28):
hsa-miR-3162-5p, hsa-miR-2861, hsa-miR-143-3p, hsa-miR-124-3p, hsa-miR-204-5p, hsa-miR-200a-3p, hsa-miR-17-5p, hsa-miR-488-5p, hsa-miR-27a-3p, hsa-miR-452-5p, hsa-miR-146a-5p, hsa-miR-203a-3p, hsa-miR-145-5p, hsa-miR-708-5p, hsa-miR-223-3p, hsa-miR-34a-5p, hsa-miR-125a-5p, hsa-miR-199a-5p, hsa-miR-15a-5p, hsa-miR-451a, hsa-miR-9-3p, hsa-miR-146b-5p, hsa-miR-19a-3p, hsa-miR-323a-3p, hsa-miR-574-3p,
hsa-miR-18a-5p, hsa-miR-125b-5p, hsa-miR-138-5p
